Organism: Drosophila melanogaster
Source: Gene Ontology annotations
Aspect: molecular function
Evidence codes: IBA biological aspect of ancestor; IEA electronic annotation; ISS sequence or structural similarity

Genes annotated directly (2):
- cbc (crowded by cid): enables, IEA; IBA
- CG8414 (uncharacterized protein): enables, IEA; ISS; IBA

Further genes annotated to more specific terms (1):
- PNKP

GO term: polynucleotide 5'-hydroxyl-kinase activity
Catalysis of the reaction: NTP + 5'-dephosphopolynucleotide = NDP + 5'-phosphopolynucleotide. The polynucleotide may be DNA or RNA.
Identifier: GO:0051731
Synonyms: 5'-dephosphopolynucleotide kinase activity; 5'-hydroxyl polynucleotide kinase activity; polynucleotide 5'-hydroxy-kinase activity; polynucleotide 5'-hydroxyl kinase (phosphorylating) activity
Parent terms: is a phosphotransferase activity, alcohol group as acceptor; is a nucleobase-containing compound kinase activity
Child terms with annotated genes: ATP-dependent polynucleotide 5'-hydroxyl-kinase activity (3)
